GO term: maintenance of transcriptional fidelity during transcription elongation by RNA polymerase II
Species: Homo sapiens
Database: Gene Ontology annotations
Description: Suppression of the occurrence of transcriptional errors, such as substitutions and/or insertions of nucleotides that do not correctly match the template base, during the process of transcription elongation from an RNA polymerase II promoter.
Identifier: GO:0001193
Synonyms: maintenance of transcriptional fidelity during DNA-dependent transcription elongation from RNA polymerase II promoter; maintenance of transcriptional fidelity during DNA-templated transcription elongation from RNA polymerase II promoter
Parent terms: is a maintenance of transcriptional fidelity during transcription elongation; part of transcription elongation by RNA polymerase II
Aspect: biological process
Evidence codes: IBA biological aspect of ancestor

Genes annotated directly (1):
- POLR2I (RNA polymerase II subunit I): involved in, IBA
